microRNA family: miR-150-5p
Species: Homo sapiens
Database: TargetScan Human 7.2
Method: predicted from conserved seed matches in 3' UTRs; 8mer sites are usually the strongest, then 7mer-m8 and 7mer-A1

Predicted targets whose best site is 7mer-a1 (84):
HNRNPU, PEG10, SRGAP3, FDXR, DYNLT1, PALD1, ACTRT3, TENT4B, MTCL3, CISD3, ROCK1, FBLN7, CC2D1B, PDHA1, DUSP13B, GLG1, PIGG, TANGO2, UBE2E3, BMAL2, PARVA, TCF23, UPF1, RNF121, RASGEF1A,
RAD51, STEAP3, EIF4B, SCN3B, CEP128, ZNF226, KIAA0087, WNT2B, HMGA2, EXO5, MDM4, LMO4, SEMA6D, MTCH2, ITSN1, PTP4A1, NEFM, ATP8A2, LINC02875, RSPH10B2, PAN2, CAPN6, NDOR1, HNRNPH3, NXPH3,
GRHL2, ZFP91, MMP16, TET3, NDC1, ZBTB7C, TMEM164, ONECUT3, PRR3, PCNP, CYB561D1, CLCN6, GID4, AEBP2, H1-0, RAB9A, AGO1, TENM4, AZIN1, DSEL, RNF32, CSF3, ZBTB7A, LETMD1, ST3GAL6,
CYRIA, STYXL1, PHB2, ANGEL1, FNDC5, FOSL2, RSPH10B, DST, PRKCA

Predicted targets whose best site is 7mer-m8 (118):
- IRAG1 (inositol 1,4,5-triphosphate receptor associated 1)
- CFL2 (cofilin 2)
- N4BP2L1 (NEDD4 binding protein 2 like 1)
- CEP85 (centrosomal protein 85)
- DRC5 (dynein regulatory complex subunit 5)
- ZNF865 (zinc finger protein 865)
- MAP1B (microtubule associated protein 1B)
- PDIA6 (protein disulfide isomerase family A member 6)
- NLGN3 (neuroligin 3)
- TRMT1L (tRNA methyltransferase 1L)
- AC027763.2
- KLHL3 (kelch like family member 3)
- NFASC (neurofascin)
- NBEA (neurobeachin)
- PURA (purine rich element binding protein A)
- PRICKLE2 (prickle planar cell polarity protein 2)
- FIGN (fidgetin, microtubule severing factor)
- PLXNB1 (plexin B1)
- ACVR1B (activin A receptor type 1B)
- PSMD11 (proteasome 26S subunit, non-ATPase 11)
- ZNF574 (zinc finger protein 574)
- FOXO4 (forkhead box O4)
- CTNNB1 (catenin beta 1)
- TMEM107 (transmembrane protein 107)
- MAP3K12 (mitogen-activated protein kinase kinase kinase 12)
- PCDH1 (protocadherin 1)
- BTBD9 (BTB domain containing 9)
- PPP2CB (protein phosphatase 2 catalytic subunit beta)
- CPEB4 (cytoplasmic polyadenylation element binding protein 4)
- IPO9 (importin 9)
- FZD4 (frizzled class receptor 4)
- NCS1 (neuronal calcium sensor 1)
- MAP3K3 (mitogen-activated protein kinase kinase kinase 3)
- PTGFR (prostaglandin F receptor)
- VMP1 (vacuole membrane protein 1)
- SMARCD1 (SWI/SNF related BAF chromatin remodeling complex subunit D1)
- IRF2BP2 (interferon regulatory factor 2 binding protein 2)
- CCDC174 (coiled-coil domain containing 174)
- DYNLL2 (dynein light chain LC8-type 2)
- ACBD3 (acyl-CoA binding domain containing 3)
- IL1RAPL1 (interleukin 1 receptor accessory protein like 1)
- STX3 (syntaxin 3)
- CDC73 (cell division cycle 73)
- KCNN3 (potassium calcium-activated channel subfamily N member 3)
- RNF207 (ring finger protein 207)
- B4GAT1 (beta-1,4-glucuronyltransferase 1)
- PRPS1 (phosphoribosyl pyrophosphate synthetase 1)
- NFIC (nuclear factor I C)
- TMCC1 (transmembrane and coiled-coil domain family 1)
- CTDSP2 (CTD small phosphatase 2)
- PTBP2 (polypyrimidine tract binding protein 2)
- CELF3 (CUGBP Elav-like family member 3)
- RPP14 (ribonuclease P/MRP subunit p14)
- PLXNC1 (plexin C1)
- EP300 (EP300 lysine acetyltransferase)
- EIF4E (eukaryotic translation initiation factor 4E)
- CALU (calumenin)
- ZC3H10 (zinc finger CCCH-type containing 10)
- ANKRD52 (ankyrin repeat domain 52)
- BRD1 (bromodomain containing 1)
- GLIS3 (GLIS family zinc finger 3)
- MYO1C (myosin IC)
- BCLAF3 (BCLAF1 and THRAP3 family member 3)
- RETREG3 (reticulophagy regulator family member 3)
- TBC1D20 (TBC1 domain family member 20)
- TESK2 (testis associated actin remodelling kinase 2)
- PRKAR1A (protein kinase cAMP-dependent type I regulatory subunit alpha)
- PFN2 (profilin 2)
- GSK3B (glycogen synthase kinase 3 beta)
- PA2G4 (proliferation-associated 2G4)
- SEPHS1 (selenophosphate synthetase 1)
- TRIM66 (tripartite motif containing 66)
- GATA6 (GATA binding protein 6)
- SEC31B (SEC31 homolog B, COPII component)
- GHSR (growth hormone secretagogue receptor)
- CNTROB (centrobin, centriole duplication and spindle assembly protein)
- PRRT2 (proline rich transmembrane protein 2)
- AGO3 (argonaute RISC catalytic component 3)
- NUP98 (nucleoporin 98 and 96 precursor)
- MBD6 (methyl-CpG binding domain protein 6)
- GPR75 (G protein-coupled receptor 75)
- FOXP1 (forkhead box P1)
- SPARC (secreted protein acidic and cysteine rich)
- CAPZB (capping actin protein of muscle Z-line subunit beta)
- PIP4P2 (phosphatidylinositol-4,5-bisphosphate 4-phosphatase 2)
- APC (APC regulator of Wnt signaling pathway)
- BASP1 (brain abundant membrane attached signal protein 1)
- RSF1 (remodeling and spacing factor 1)
- SLC16A2 (solute carrier family 16 member 2)
- CBX8 (chromobox 8)
- MTMR9 (myotubularin related protein 9)
- RIMS2 (regulating synaptic membrane exocytosis 2)
- PCP4L1 (Purkinje cell protein 4 like 1)
- E2F3 (E2F transcription factor 3)
- GAB1 (GRB2 associated binding protein 1)
- AHSA2P (activator of HSP90 ATPase homolog 2, pseudogene)
- EDA (ectodysplasin A)
- NOTCH3 (notch receptor 3)
- RNASEH2C (ribonuclease H2 subunit C)
- SBF1 (SET binding factor 1)
- CNPPD1 (cyclin Pas1/PHO80 domain containing 1)
- ENTPD1 (ectonucleoside triphosphate diphosphohydrolase 1)
- ARIH2 (ariadne RBR E3 ubiquitin protein ligase 2)
- SRCIN1 (SRC kinase signaling inhibitor 1)
- CNNM2 (cyclin and CBS domain divalent metal cation transport mediator 2)
- MIDEAS (mitotic deacetylase associated SANT domain protein)
- ZNF322 (zinc finger protein 322)
- PIK3CB (phosphatidylinositol-4,5-bisphosphate 3-kinase catalytic subunit beta)
- CDAN1 (codanin 1)
- AKIRIN1 (akirin 1)
- ZCCHC17 (zinc finger CCHC-type containing 17)
- CCND2 (cyclin D2)
- C6orf120 (chromosome 6 open reading frame 120)
- GTF3C2 (general transcription factor IIIC subunit 2)
- PDCD4 (programmed cell death 4)
- UBFD1 (ubiquitin family domain containing 1)
- ERP44 (endoplasmic reticulum protein 44)
- MGA (MAX dimerization protein MGA)

Predicted targets whose best site is 8mer (154):
ABI2, ACO1, ACTR1A, ACTR1B, ADAM19, ADARB1, ADIPOR2, AIFM2, AKT3, AL035425.2, BCL9L, BSN, CACNA1G, CALCR, CAMK2G, CAST, CBL, CCNT1, CDK13, CDK5R1, CERS3, CHD2, CMTM6, CNIH1, COL4A4,
CPD, CSNK1A1, CYTIP, DCAF6, DENND4A, DGKI, DKK3, DRG1, DYRK1A, EBF3, EGR2, ELOVL1, ELOVL3, ENSA, EPHB2, ETF1, FAHD2A, FAM117B, FAM47E-STBD1, FBXW11, FOXD3, FOXL2NB, FTO, GABRA4, GABRG2,
GAN, GCM2, GDI1, GGNBP2, GOSR1, GPAM, GRIPAP1, HIF1A, HILPDA, HSP90B1, IGF2BP1, IGFBPL1, ITGB3, ITIH6, JPH2, KCNB1, KCNIP1, KCTD9, LIX1L, LRRC58, MAP2K6, MARCHF6, MBTD1, MDGA1, METAP1,
METAP1D, MLXIP, MMP14, MUC21, MYB, MYOCD, NEGR1, NFATC3, NKX2-4, NOVA2, NR1D2, NR2F2, ONECUT2, OSBPL9, PAFAH1B1, PALS2, PAPPA, PARL, PAX5, PDE7A, PIK3AP1, PKHD1, PKP4, PLP2, POM121C,
PSEN1, PTPA, PTPRB, RAB11A, RAD23B, RC3H1, RCSD1, REPS2, RIMKLA, RORB, RSBN1L, SCP2, SGMS1, SH3BP5L, SHISA4, SKP1, SLC30A5, SMU1, SP1, SPACA9, SPRED3, STAT1, STX5, SUV39H2, SZRD1,
TADA1, TAF5L, TEK, TLR5, TMEM134, TMEM41A, TOGARAM1, TP53, TPM3, TRPS1, TSPYL5, UAP1, UBE2R2, UBR1, USP13, USP49, UST, VPS53, VSIG10, WDR5B, WTAP, ZBTB20, ZBTB4, ZEB1, ZMAT2,
ZNF189, ZNF317, ZSCAN29, ZSWIM6
